PMC11079401__F4
Homo sapiens, Harmonizome dataset PFOCR Pathway Figure Associations 2024

MiRNAs in EMT regulation via WNT and JAK/STAT signaling pathways in pancreatic tumor cells (Pathway Figure Optical Character Recognition, )

Study: PMC11079401
Link: https://pfocr.wikipathways.org/figures/PMC11079401__F4.html
Set type: pathway
Association: protein-pathway associations extracted from figures in published literature
Measurement: association by literature curation

Genes (7):
- APC (APC regulator of Wnt signaling pathway)
- CTNNB1 (catenin beta 1)
- LRP5 (LDL receptor related protein 5)
- LRP6 (LDL receptor related protein 6)
- SOCS3 (suppressor of cytokine signaling 3)
- SOCS5 (suppressor of cytokine signaling 5)
- ST7L (suppression of tumorigenicity 7 like)
